GRN Protein, Human
Homo sapiens, Enrichr library PhenGenI Association 2021

Set type: genes mapped to variants associated with a trait
Resource: https://www.ncbi.nlm.nih.gov/gap/phegeni

Genes (40):
- CELSR2 (cadherin EGF LAG seven-pass G-type receptor 2)
- CMSS1 (cms1 ribosomal small subunit homolog)
- THADA (THADA armadillo repeat containing)
- FILIP1L (filamin A interacting protein 1 like)
- FMN1 (formin 1)
- SOX5P1 (SOX5 pseudogene 1)
- MIR190A (microRNA 190a)
- ACOT12 (acyl-CoA thioesterase 12)
- CADM1 (cell adhesion molecule 1)
- BEST3 (bestrophin 3)
- EPHA3 (EPH receptor A3)
- C17orf67 (chromosome 17 open reading frame 67)
- LINC01111 (long independently transcribed non-coding RNA 1111)
- NOG (noggin)
- ZIC2 (Zic family zinc finger 2)
- SPRY2 (sprouty RTK signaling antagonist 2)
- MIR4268 (microRNA 4268)
- PRR5-ARHGAP8 (PRR5-ARHGAP8 readthrough)
- HSPE1P1 (heat shock protein family E (Hsp10) member 1 pseudogene 1)
- RPL23P4 (ribosomal protein L23 pseudogene 4)
- CYRIA (CYFIP related Rac1 interactor A)
- NTN1 (netrin 1)
- ARHGAP8 (Rho GTPase activating protein 8)
- MRPL9P1 (mitochondrial ribosomal protein L9 pseudogene 1)
- HNRNPA1P36 (heterogeneous nuclear ribonucleoprotein A1 pseudogene 36)
- MAFB (MAF bZIP transcription factor B)
- GREM1 (gremlin 1, DAN family BMP antagonist)
- PROS2P (protein S (beta) pseudogene)
- LINC01080 (long independently transcribed non-coding RNA 1080)
- PAX7 (paired box 7)
- TPM1 (tropomyosin 1)
- LINC00977 (long independently transcribed non-coding RNA 977)
- MYCN (MYCN proto-oncogene, bHLH transcription factor)
- IRF6 (interferon regulatory factor 6)
- LINC00824 (long independently transcribed non-coding RNA 824)
- SHTN1 (shootin 1)
- SEMA4D (semaphorin 4D)
- HNRNPA1P4 (heterogeneous nuclear ribonucleoprotein A1 pseudogene 4)
- DCAF4L2 (DDB1 and CUL4 associated factor 4 like 2)
- ABCA4 (ATP binding cassette subfamily A member 4)
